microRNA set: Glycosaminoglycan metabolism
Species: Homo sapiens
Database: miEAA, miRPathDB Reactome mature

microRNAs (3):
- hsa-miR-144-5p
- hsa-miR-190a-5p
- hsa-miR-941
